Organism: Homo sapiens
Source: ChEA3 tissue library, muscle
Content: genes co-expressed with the factor in samples of this tissue

Co-expressed genes (300):
FOXF2, PLEKHO2, CLDN23, NKX6-1, MRGPRF, SOCS1, NR2F1, ADM, OSR2, LRRN4CL, ADAM33, LTBP4, CAMK2N1, MMP2, MXRA8, TCF21, TWSG1, SPON2, GPNMB, RECK, FGFR1, QSOX1, CTSK, NUMBL, TWIST2,
C1S, PLPP3, IGFBP4, NPM2, FOXF1, TIMP2, C1R, BDKRB2, PODN, RP11-100G15.7, RP5-1024G6.9, TMEM35A, NFATC4, PRSS12, PGM5P4, NBL1, EVA1B, C14orf132, ELANE, LAYN, GDF10, SCPEP1, ZFP36L2, CLIC6, HS1BP3,
MFAP4, SGSH, PIK3IP1, OSBPL5, SSH3, CLIP3, ANKRD53, CD81, EML3, CACNB3, NTN1, GRN, CDIPT, ROM1, SERPING1, RAB3IL1, MAN2B1, TMEM119, F2RL2, RP11-18O15.1, GREM1, GRK5, TSPAN4, VAT1, PCOLCE,
BMP4, SMIM43, SOD3, CTSO, CTSA, MAP3K12, RP11-579D7.8, PPM1M, ADAMTS8, MXD4, RETREG2, HR, HPS1, ABCC1, CRTAP, AC234582.1, RSPO1, JDP2, PRRT1, RARRES1, CD248, TNFRSF1A, PIANP, PERP, GLMP,
EMILIN1, ATP6V0CP3, LRP10, MYO1D, TBC1D2B, G6PD, RARG, ST6GALNAC6, CYBRD1, GNL1, MDGA1, HEXB, GJD3, CYGB, LLNLR-271C9.1, MROH6, CLCA2, LTBR, CBLN3, SNX33, STAT6, BASP1, FAM86GP, LAMP1, MGAT4B,
CHI3L2, CCBE1, FNDC11, EPHB6, GPR108, TPST1, ATP8B2, CES1, ADGRD1, CHN1, GJC2, FCGRT, PRELP, IRX2-DT, VSIR, CREBL2, SEMA3B, SLC67A1-AS, EPAS1, RPS6KA2, S1PR2, SMPD1, CXCL12, CPA6, TRIP6,
TEX29, TRADD, ROR2, ERMAP, GUCY1B1, FTH1, EPS8L2, TPP1, PIK3R2, HOXA2, TBX2, CAPN5, NFE2L2, TMEM198B, NIPAL2, USP44, SLC2A10, ORAI3, B3GNT9, MOXD1, STAT2, MAPK3, FIBCD1, RAB13, TSPAN5,
PRRX2, KANK2, LPAR1, MAN2B2, PEPD, PCDHGB7, COL6A2, MAPK7, ADGRA2, IDUA, MUC1, GNPDA1, NCAM2, CNP, HSD17B11, NPR2, EFEMP2, C10orf105, FTL, C1RL, PCDHGA12, PCSK2, ABR, KCNA3, METRNL,
NAGLU, FBLN1, CORO1B, FDXR, PCDHGC3, SDF4, SMPDL3A, RP4-640E24.1, MAPK10, CARHSP1, MEIS3P1, ADH5, PLD2, MICALL2, CDC25B, EHBP1, CDC42EP4, B3GALT4, CNOT12, DEPP1, ZDHHC1, SLC45A1, TRIOBP, APPL2, FMOD,
FGF17, GPSM1, KDSR, PTK7, LRRC18, NIPAL3, LZTS2, PLXNB1, RIPOR3, PYCARD, RHBDF1, UNC119B, TBX4, SHISA5, PRDM6, GBA1, GRIK4, ANGPTL2, CALHM2, SHKBP1, GRIN3B, TRAF7, CYBC1, FAM107B, GTF2IP4,
MGAT1, SCARA3, GAS6, MVP, CLU, NAGPA, WASHC2A, NADK, LGALS3, GNPTG, SLC51B, SLC9A9, RAB34, PSAP, FAXDC2, ARMH1, KCND1, SLC39A1, LOXL1, SMARCD2, ACKR4, GAL3ST4, LSAMP, XPC, TMEM240,
ITIH5, C6orf89, SHROOM1, VAMP4, CYP2U1, ITPKC, SCAMP4, PIP5K1C, AMDHD2, FBLN5, MED29, RAB29, DENND2A, IL1R1, GOLPH3, ZDHHC7, TCTN3, GSTM5, ANKDD1A, ARAP1, PTDSS1, GPR137B, PALM, CABLES1, CDC42EP5

Transcription factor: FOXQ1 (forkhead box Q1)
